abnormal ascending aorta morphology
Mus musculus (genes given as human orthologs), Harmonizome dataset MPO Gene-Phenotype Associations

any structural anomaly of the portion of the aorta that arises from the base of the left ventricle and extends upward to the aortic arch and from which the coronary arteries arise (Mammalian Phenotype Ontology, MP_0009867)

Link: http://www.informatics.jax.org/searches/Phat.cgi?id=MP:0009867
Set type: phenotype
Association: gene-phenotype associations from phenotyping studies of knockout mice
Measurement: association by various assays depending on phenotype

Genes (17):
- ATP2A2 (ATPase sarcoplasmic/endoplasmic reticulum Ca2+ transporting 2)
- ATP7A (ATPase copper transporting alpha)
- ECE1 (endothelin converting enzyme 1)
- EDNRA (endothelin receptor type A)
- EFEMP2 (EGF-like fibulin extracellular matrix protein 2)
- FBLN5 (fibulin 5)
- FBN1 (fibrillin 1)
- GATA5 (GATA binding protein 5)
- HECTD1 (HECT domain E3 ubiquitin protein ligase 1)
- HSPG2 (heparan sulfate proteoglycan 2)
- LOX (lysyl oxidase)
- LTBP1 (latent transforming growth factor beta binding protein 1)
- MUS81 (MUS81 structure-specific endonuclease subunit)
- PLXND1 (plexin D1)
- TGFB2 (transforming growth factor beta 2)
- TGFBR1 (transforming growth factor beta receptor 1)
- TGFBR2 (transforming growth factor beta receptor 2)
